Organism: Homo sapiens
Source: ChEA3, ReMap ChIP-seq library
Content: genes near the strongest ChIP-seq peaks of the factor, merged over experiments

Putative targets (1453):
MIR661, MIR4669, FGFR3, SEMA3F-AS1, SEMA3F, PDGFA, HR, LINC01451, AGRN, DUSP7, REEP4, TNNI2, SFN, MIDN, ISG15, HES4, ATP5F1D, RAB40C, MIR7854, CBARP, PKP1, LAMA5-AS1, CIRBP, SYT8, SLC47A2,
LAMA5, EPHA2, SDC1, NUDT18, MIR6887, FXYD3, RIPK4, CCDC187, TNRC18, LSP1, GPC1, JAG2, LINC02298, RHBDL1, PLEC, CDKN1A, GPSM1, HPN-AS1, PAK6, STUB1, B3GALT6, SDF4, PANDAR, RHOT2, PAK6-AS1,
EPPK1, MIR3619, CALML3-AS1, ALDH3A1, PERM1, CIRBP-AS1, LINC01698, JMJD7-PLA2G4B, JMJD7, JMJD8, TMEM259, RIN1, RNU6-2, PLA2G4B, TRAF7, C1QTNF12, CNN2, TMEM250, KRT5, NHLRC4, PIGQ, GPR137, SNHG19, MIR149, CRACR2B,
MIR4758, CD151, SNORD60, CALML3, PNPLA2, ST6GALNAC2, PICSAR, RPLP2, PIDD1, SNORA52, MIR4648, SFTPC, MIR4298, LGI3, CASKIN1, C19orf33, LFNG, TONSL, COBLL1, MIR6814, ITGB4, TNS4, NANOS3, TRMT112, PRDX5,
TNFRSF4, NUDT14, LINC00656, FAAP20, WDR24, TOR4A, LINC00165, TFAP2A, TFAP2A-AS1, AHNAK2, NOTCH1, NALT1, MIR4674, ESRRA, EPN3, LINC00163, NRARP, GRIN3B, RPS21, NACC2, SNORD1A, TONSL-AS1, TMEM184A, FAM174C, CDC42BPG,
SNORD1B, MIR23A, MIR6088, CLBA1, MIR27A, MIR24-2, MIR6775, SLC25A22, PLCB3, BAD, PLCH2, PRR35, MICALL2, SNORD1C, MIR6893, CATSPERZ, SNHG16, CARD10, PANO1, TAGLN2, EFNA1, BRMS1, KCNK4, CIC, COL18A1-AS2,
CELSR1, FGFR2, PPP1R13L, POLR1G, POLR2L, MIR6765, PKP3, SACK1G, TSPAN4, COL18A1, P2RY2, MIR4673, ULK1, YIF1B, FASN, TNFRSF18, PUSL1, PLP2, ACAP3, PPP1R14B, GRHL3, MIR6727, MIR6504, RNU6-961P, PLEKHN1,
GRINA, RN7SL140P, MLST8, MIRLET7A3, B4GAT1, RNA5SP393, JUP, WDFY2, KCNK6, BMP1, PHLDA3, CCDC88B, MIR4763, RAPGEF3, LY6D, MIRLET7B, EDN2, FSCN1, CTBP1-AS, AHNAK, REEP6, PCSK4, WDR90, C19orf25, CENPX,
INTS11, CPTP, LRRC45, CRIP2, ARHGEF16, CYGB, MIR7155, VPS28, ITGA3, LINC00482, REXO1, DUS1L, FOXN1, TAS1R3, PLXNB1, MIR6165, RNY1P6, SBF2-AS1, SPON2, B4GALNT4, UBC, CYP2W1, SPATA20, RAC3, DOK7,
IZUMO4, KRT17, PLXNB2, WNT7B, MOB3A, LINC00322, CD9, ABCA7, IQCJ-SCHIP1-AS1, IL6R-AS1, PEX10, ANKRD11, WFIKKN1, SBF1, SACK1F, MIR3972, RECQL4, ADM2, COL18A1-AS1, KLHL17, LRRC14, GDF15, SLC33A2, ZFTRAF1, MIR4722,
MIR3189, SPG7, SCHIP1, MIR5188, TMEM204, KIFC2, HGFAC, LCE1F, ZNF462, ZNF750, RARG, FKBP2, ARID3A, KPRP, LGALS7B, METTL26, ERF, MCRIP2, KRT80, HOXA10-AS, IL6R, CASTOR1, UQCRHL, NOC2L, TINAGL1,
MKNK2, ZBTB7A, DCXR, MFSD2A, SLC50A1, TMEM105, CD248, MIR196B, FXYD1, SLC48A1, CD7, RNA5SP110, MIOX, ATG4D, CEND1, COX19, LAMB3, PEDS1-UBE2V1, RP1L1, PEDS1, LINC01348, MIR551A, COX6B2, MIR6726, TRAF4,
GPT, MIR200B, FEM1B, MTSS2, PRKCZ-AS1, PRICKLE3, RFNG, HOXA7, MYCBPAP, MIR6808, GPS1, FAT2, BHLHE40-AS1, APC2, MIR200A, TLCD3A, LINC01629, EFNA2, MIR429, ARHGEF19-AS1, MIR205HG, PHF13, KMT5C, RNF224, BRICD5,
KISS1R, OSM, EME2, MRPS34, IGSF9, NME3, EHBP1L1, FAM89B, RNF126, SLC34A3, COL9A3, MIR657, CTU2, RNF166, RNA5SP45, LGALS7, NELFB, UBE2J2, TTLL10, CYSRT1, TUBB4B, FBXL16, ANKRD13B, LINC01786, PSMG3-AS1,
AQP3, PADI3, KLHL21, RAB44, LINC02870, SECTM1, RN7SL784P, RHOD, MAGIX, MIR6747, IDUA, STPG3-AS1, DGKQ, RNF208, LRRC25, RPS15, MIR181C, MIR3065, LRRC24, PIM3, TTLL10-AS1, BHLHE40, STPG3, ZNRD2, ZNRD2-DT,
MIR181D, RNU7-140P, LCE1E, S100A2, NAV2-AS2, CIMIP2A, RNU6-140P, NUBP2, OVOL1, PGP, GAS6-AS1, SLC26A1, BTG2-DT, MIR1238, CRIP1, SLC38A10, BTG2, MIR4492, PSMG3, LINC00173, PRRC2B, SCNN1D, ARTN, WDR18, TSKU,
OVOL1-AS1, SKI, APRT, LINC01527, ITGA6, FRMD8, VPS53, FOXH1, FOSL2, NDST1-AS1, SRMS, MIR5689HG, GAS6, MAFK, FNDC11, LYNX1-SLURP2, R3HDM4, NDST1, SOX7, TMBIM1, COL7A1, GAS6-DT, SSH3, MIR6821, GIT1,
FHIP2B, LINC00111, ZBTB48, PPP1R16A, C8orf82, HOXA3, LYNX1, RNU6-430P, LINC00578, C6orf132, GNAT1, NCOR2, IRF2BPL, GARIN5B, MAPK11, LINC00518, CAPN12, PLXNB3, HOXA9, SNN, SH3PXD2A-AS1, LMF2, LINC02868, NDOR1, TMEM203,
PTK6, SLC25A45, CHRNB1, TPRN, LIF, GNA15, CDC42EP1, SSTR5-AS1, PGF, RN7SL413P, SSTR5, NCAPH2, ID1, SNORA17A, AP5B1, CALML5, CDT1, IMP3, BDKRB1, SEMA3B-AS1, SEMA3B, LINC02457, LGI4, KCNK7, RNU6-242P,
KLF16, DEAF1, SPSB3, LINC01679, FGFRL1, CSF1, PERP, INF2, SIGIRR, PLEKHG3, MIR4686, MIR3193, SLC34A1, HOXA6, SNHG7, MIR548J, MIR4520-1, SOCS3, PUS1, SH3TC1, IGFALS, DPM3, PLXNA2, SRPK3, TSPAN14,
TH, VEGFB, MIR5684, SLC12A4, OGFR-AS1, SLC39A4, SNX33, DCAF17, MIR205, DIPK1B, MDFI, TMEM150B, ADAP1, RRP1, NKPD1, SLC2A1-DT, MIR203A, CELSR2, RXRA, SLC2A1, TMA7, OGFR, FXYD7, TEDC1, RN7SL811P,
MIR944, LHX3, RCC2, DDIT4-AS1, SAPCD2, CCDC51, BICD2, FSTL3, UVSSA, ENTPD2, MIR33B, MIR6777, METTL8, LINC02874, ADAMTSL5, EGFL7, LINC00592, EEF1G, S1PR4, PRR34, RNU6-446P, RPS2, SNHG9, IRX4, SNORA78,
MIRLET7BHG, PFN3, RNF151, TRABD, E4F1, PRR34-AS1, SNORA64, MIR4420, RN7SL614P, PNMA8A, SNORA10, ISYNA1, CBX4, GPR132, GPN2, MIR4310, MSLNL, RNU2-31P, ZNF503, TBL3, MIR6872, TMEM80, RABGGTA, ZNF503-AS2, NDUFB10,
ENC1, OTUB1, PHYHIP, RN7SL236P, NXNL1, FGF11, RNA5SP478, ANKRD13D, KRT16, MIR6512, GSK3A, RPL3L, NECTIN4, SSNA1, GRK6, ANAPC2, MYMX, MIR639, DNAJB1, C10orf105, MIR4740, AATBC, EPS8L2, CHTF18, SYTL1,
MLC1, CES2, CIAO2B, RPUSD1, PIEZO1, NPDC1, JUNB, MIR3186, MR1, HEXB, RNU6ATAC, MOV10L1, CALML6, C17orf100, MED31, MINCR, ABCD1, BCAP31, S100A4, IL11, LTBP3, MRGBP, TMEM52, DDIT4, MIR1225,
DHRS1, NOP9, SLC29A1, FOSL1, RAB7B, LINC01353, PLLP, S100A3, CARINH, ARMC5, DUS3L, S1PR5, DAZAP1, IRX2-DT, LIF-AS1, METRN, PGS1, NDUFA11, RN7SL838P, MIR662, PARD6G, MIR4688, TRIM8, MIR222HG, LTBP2,
IRX2, SLC27A1, FBLIM1, C11orf68, RNU6-65P, ADIRF, DRAP1, SSBP4, LINC02028, BAHCC1, NEAT1, VMAC, DVL1, MTRNR2L8, MIR1228, AMOTL1, PROM2, ADRM1, GAMT, MIR6848, COL16A1, NOP53, FGF22, NOXO1, GFER,
FOSB, MIR4761, FOXK2, OPLAH, WNT10A, TNFRSF6B, PLEKHG6, LINC01970, DDX59, MMRN2, MIR6875, NTN3, UAP1L1, EXOC3L2, LINC01342, TRIP6, TMEM95, ANO9, GPR153, MDK, CAMSAP1, CABLES2, CLMB, S100A6, SEC14L5,
HOXA10, TLCD1, FERMT1, SSR4, LINC01173, HSPB1, MIR4505, TMEM102, CSNK1E, MIR6741, IDH3G, RAD9A, UNC13D, NRP2, AVPI1, SNAI3, HSF1, S100A5, KCTD11, LTB4R2, LINC01634, RNA5SP496, C17orf107, NGFR, BOP1,
OSBPL2, XPC, SPRR4, MIR1227, MIDEAS, CD44, PANX2, CCDC85B, LSM3, DNAJC4, CCR7, F12, MAP1LC3B2, CSTB, TBC1D24, LINC02069, MIR4710, MSLN, IPO13, SNCG, AGAP11, RNU6-384P, SYNGR3, ZNF696, LINC02038,
PMAIP1, LINC01132, RNF44, CDCA4, MIR6829, TP53AIP1, MT2A, MAPK12, RNU7-113P, PYCR2, WRAP73, TJAP1, ZGPAT, RNU6-1113P, MARVELD1, EXOSC4, TGM1, MIR4290, FIBP, TUBA4A, LINC02580, EHD2, ARFRP1, PRCD, MIR320A,
TBX2-AS1, LINC02875, AGPAT2, POLR3D, TMEM88, DNAJB2, HOMER3-AS1, MAFA-AS1, NEK8, NAB2, ANKRD65, RPS6KA4, ADIRF-AS1, LAMP1, MIR5689, RRAD, TP73, GGT6, TMEM278, MYBBP1A, DPEP3, MIR6827, GRAMD2A, LINC00398, MYRF,
C1orf116, HOMER3, NRBP2, BNC1, MIR6789, PRR7-AS1, MICAL3, TLE2, PLK5, BBC3, HOXA5, LCE1D, ONECUT3, MIR6847, KCNN4, CEBPA, SARS1, TNK2-AS1, PIK3R2, ASS1, MIR1250, RN7SL356P, STX6, PRR7, SLC9A3-AS1,
CSPG4, KRT71, SF3A2, LSMEM2, MAP2K7, NEMP1, CDHR2, IGFBP5, CEBPA-DT, MIR6870, ADSS1, RNU6-968P, PTDSS2, TREX2, PHYHD1, LINC00899, CATSPERG, MICAL2, RAB26, BRAT1, IL4R, MGRN1, S100A10, RNA5SP392, IL40,
MIR6846, CIDEB, MRTFA, CYB5D1, LTB4R, GLI4, SACK1C, TBX2, DNASE1L2, FBRSL1, LINC01977, MAP3K6, KDM6B, NHSL3, SLURP2, CCDC9B, TMEM221, DPEP1, MIR6509, CHRNE, UBALD1, NDUFAF8, CHRM4, TEPSIN, MIR6768,
MIR5189, LINC01700, LRMDA, CLN6, WASF2, ANTKMT, SERPINE1, SELENOI, PFKFB2, RNA5SP252, LINC01770, SLAMF9, CAPS, SREBF1, TECR, PRR22, ZNF598, NPW, VWA1, TLE5, PLEKHJ1, MIR711, LCN10, FAT1, PPP1R27,
CBLC, NTHL1, INS, BTBD2, POLRMT, GATD1, RN7SL328P, MATN1, RNU6-927P, TSC2, MFN2, INS-IGF2, MRPL49, ZNF843, KLK9, ACTB, AEBP2, SNORD4B, SRRT, FAU, GPAA1, KLK8, RASSF5, KRT6A, CPSF1,
MRPS10, ATRIP, DGAT1, GPR146, RN7SL219P, SNORD42A, TNK2, RALGDS, MIR339, KLHDC9, SLC19A1, ZNHIT2, MIR6513, MET, TRAPPC3, LINC01503, BAIAP2L2, COX8A, LINC01564, MAP7D1, DPP9, ARHGAP30, PTMA, BCL7A, NFAM1,
TACSTD2, PABPN1L, MICALL1, GSE1, FUT7, TOLLIP, LINC01460, NBEAL2, CIMAP1C, IKBKE-AS1, PIK3IP1, PIK3IP1-DT, TOLLIP-DT, NHERF2, MCRIP1, WNT7A, BAIAP2, RNU6-406P, HS3ST1, CCDC12, RAI1-AS1, GPER1, INAFM2, PPL, NXPH4,
LINC00112, LINC00886, CDH15, DSP, SNORD4A, RNA5SP40, MIR2117, UPK2, BAIAP2-DT, STK17A, RN7SL636P, MIR2117HG, HM13-AS1, ENTPD7, C1QTNF8, GNAI1, LITAF, ARID3B, HOXA11-AS, BICRA-AS1, FLNA, LINC00479, IGFL2-AS1, NARF-IT1, EHF,
ASB6, INAVA, ALDH4A1, NTF4, GUCA1A, ADAM8, TAX1BP3, WBP2, MIR6845, THAP3, ITGA2, SS18L1, P3H4, MIR4692, NECTIN1, EMC6, RNF223, UQCRC1, TMEM210, LINC01273, H3-3B, FKBP10, CAMK2A, THSD4, SLC25A5-AS1,
GNB1L, BCL9L, RTL10, ABHD15, PSMA7, C8orf58, RNU6-135P, HDAC11, HDAC11-AS1, TEDC2, FAM174B, UNK, KRT78, RNU6-971P, MIR4738, MT-ND3, MT-TG, NMT1, MT-TR, PDLIM1, TEKTIP1, MT-ND4L, PLK3, TM7SF2, LINC02138,
MT-ND4, MIR8085, RNU6-514P, SMCR5, MATN1-AS1, JAG1, TGFBR3L, LRRC26, MYH9, CEBPG, TRAPPC2L, MAP3K11, ABCA2, LINC00885, MT-CO3, HOXA11, THOC6, CA12, SLC25A5, LINC00304, KYAT1, CTBP1-DT, FAHD1, GRAMD4, MIR3621,
RNU6-560P, KREMEN2, CHST3, HCFC1R1, CTSW, HAGH, GALNS, ZFPM1, TUBA4B, MT-TH, PCNX3, MT-ATP6, TRPT1, MT-TS2, PRAM1, MIR6722, MT-TL2, RN7SL684P, MT-ATP8, MT-ND5, MT-TK, MIR126, ZNF436, GCLC, TSR3,
GNPTG, BGN, HAUS7, WDR91, LAPTM5, MIR7847, LARGE2, IRF6, SCO2, AHSG, MT-CO2, PHLDB2, TRAPPC6A, DYNLT4, MT-TD, MT-TS1, PLA2G4E, P4HB, ZNF436-AS1, PLB1, MAN1B1-DT, ZDHHC3, LINC02908, LRRC8A, SLC2A4RG,
CROCC2, GNG13, KCNA7, ARAP1, MAN1B1, EXOSC7, IFFO2, MIR3190, UTP25, TCFL5, STARD10, NUDT22, LIME1, SEC16A, ITGB7, SLC25A34-AS1, AXIN1, LEFTY1, SYNGR2, BLOC1S3, GPR87, NDUFS8, MT-CO1, MT-TY, MT-TC,
SNORD42B, MT-TN, CLDN6, MIR3176, HHAT, MT-TA, RNU6-45P, CTBP1, MT-TW, C9orf163, CHD9, LRRC8E, LGALS4, ANXA2, DUS2, UBXN11, LINC02288, GATA5, SERTAD2, TMEM190, RAET1E, BTBD19, DBP, ITGAM, FBLN2,
PHGR1, RANGAP1, CD52, LCN6, TP53I13, IQCE, CLSTN1, MIR647, RNU4ATAC, MT-ND2, AMOTL2, HCN2, MT-TM, MT-TQ, MT-TI, HAGHL, MIR3166, CCDC78, SPATC1, SELENOO, STOM, MIR1914, SNAPC2, SMPD5, ALS2CL,
UCKL1-AS1, RN7SL70P, GRK2, DNAJC5, MIR1909, RNA5SP156, PMVK, TRIM47, CGB7, SMAD5, MT-ND6, BCL3, MAST4-AS1, MIR7113, ARHGAP45, PUM2, MT-TE, MT-CYB, LINC01891, KLHL30, OTOP3, LINC02310, TEX19, RNA5SP463, WDR5,
MT-ND1, MIR202HG, TFEB, RNU6-745P, PARP10, RAB38, RN7SKP180, MT-TL1, SCRT1, RNU6-758P, HEXIM1, EMD, CEP131, MIR1244-1, TNFRSF12A, RNU6-1086P, CCAR2, ERCC1, MIR202, DLK2, PLXNA1, ARHGEF19, RNU6-911P, MIR1286, HES3,
TNFRSF25, MIR4691, CDH16, MIR6081, CRYBG2, WNT4, LTBR, CCM2, TRAJ7, RER1, TRAJ9, MORN1, DNASE1L3, SLC61A1, GRB7, UCKL1, TMC6, LINC00659, PLCD3, RPL23A, GP1BB, RNU6-487P, KIAA0753, LINC01836, GSDME,
PTBP1, SACK1C-AS1, TRMT61A, ACBD4, MIR6751, DUSP9, CKB, MT-TT, TRAJ10, TXNDC17, HSD17B1, RN7SL262P, MT-TP, PEX16, ZNRF3, PITPNM1, LINC02031, LDLR, TCEA2, LCAT, EIF6, MIR1290, GAA, RN7SL446P, RAPGEFL1,
TRAJ11, RHPN1, BDKRB2, HRH3, VWCE, RNU1-134P, RARA-AS1, SNORD23, DEDD2, ZNF526, TRAJ6, TRIM56, PADI4, SOX18, PAQR4, TRAJ12, CAMK2G, MSRB1, TYMP, RNA5SP155, TCF7, MT-RNR2, GEMIN4, ATP2B4, MT-TV,
RHPN1-AS1, TRAJ13, MAB21L4, ANKRD2, LCE1C, CHIT1, TPPP3, EGR1, CBX8, WWTR1-IT1, RNU6-1128P, RNU6-900P, CCDST, FAM110A, ATP2B3, TRAJ14, EFEMP2, PLEKHH3, EHD1, TMC8, CD82, MIR4279, KLHL30-AS1, MAFA, SMAD5-AS1,
CTXN1, SYP-AS1, LINC02130, ATG16L2, SCNN1A, POU3F1, CDCP1, MIR4309, ABTB3, PLEKHF2, TRAJ5, HSP90AB1, VPS36, ARL2BP, OTOP2, MANCR, MIR222, MIR7111, TRAJ16, NARF-AS1, NCLN, USH1G, SPEM2, CIAO3, MIR619,
MIR4513, TGFB1I1, LINC00316, ZDHHC1, STN1, MIR3180-5, RAB34, SLCO4A1, ITPRIPL2, TCIRG1, CFAP45, TRIM55, FCN3, CENPB, CDC25B, SPEF1, GLB1L, VPS37B, STK16, CRKL, FOXO6, PDK2, NHLH2, NDUFS7, GID8,
TRAJ17, MIR4259, DIDO1, PDLIM2, TUBG2, MT-RNR1, PRR36, KCNIP3, BSG, PRSS57, RNY3P9, MT-TF, PKD1, PTPA, DISP2, DLX3, AGAP3, UTS2R, TRAJ18, CRAT, PRR19, RN7SL381P, WDR1, COASY, CDK2AP2,
HEG1, RPL10A, TBC1D10A, BUB1B-PAK6, HDAC10, TRAJ19, TTYH3, MIR3918, FOXK1, ERFE, NISCH, SYVN1, HS6ST1, ARHGDIA, LINC00964, MCHR1, PPP1R13B-DT, PRDX2, MIR221, ANKRD9, MIR4774, TNNC1, ATP6V1F, HES1, MIR6787,
PPP1R13B, CLDN19, TUT1

Transcription factor: TP63 (tumor protein p63)
